GO0051017 actin filament bundle assembly
Mus musculus, miEAA, miRWalk GO mature

microRNAs (21):
- mmu-let-7b-5p
- mmu-miR-124-3p
- mmu-miR-133a-3p
- mmu-miR-15a-5p
- mmu-miR-17-5p
- mmu-miR-181a-5p
- mmu-miR-190a-5p
- mmu-miR-19b-3p
- mmu-miR-1a-3p
- mmu-miR-223-3p
- mmu-miR-26a-5p
- mmu-miR-297a-5p
- mmu-miR-301b-3p
- mmu-miR-324-3p
- mmu-miR-340-5p
- mmu-miR-34b-5p
- mmu-miR-362-5p
- mmu-miR-425-5p
- mmu-miR-541-5p
- mmu-miR-758-3p
- mmu-miR-9-5p
